Organism: Homo sapiens
Source: Harmonizome dataset DisGeNET Gene-Disease Associations
Set type: disease
Association: gene-disease associations curated from genetic association studies
Measurement: genetic association by data aggregation from genome-wide association and other genetic association studies

Genes (38):
ACKR3, ADRA1A, ADRA2B, AGXT, ATL1, ATL3, BRS3, CXCR6, CYP4F3, DNMT1, EDNRA, GABARAP, GABBR2, GAS1, GPR42, KIF1A, KIF1B, LPAR2, MFN2, NFIL3, NGF, NINJ1, NR4A3, NTRK1, OSCP1,
RAB7A, RAB7B, RETREG1, SCN10A, SCN11A, SCN9A, SLC12A5, SPTLC1, SPTLC2, SSTR4, TGFBR1, WNK1, XPA

Set: Hereditary Sensory Autonomic Neuropathy
Link: https://www.disgenet.org/browser/0/1/0/C0020071
